PCED1B-AS1
Homo sapiens, Enrichr library lncHUB lncRNA Co-Expression

Set type: genes whose expression correlates most with the named gene across public RNA-seq samples
Resource: https://amp.pharm.mssm.edu/lnchub/

Genes (100):
WDFY4 SHISAL2A GNGT2 HCST SEPTIN1 IL21R IL10RA IL12RB1 CD72 LIMD2 SLA ARHGAP30 CD19 LY9 NCF1 RASAL3 POU2F2 RGS19 SIT1 HLA-DMA MOB3A ACAP1 EBI3 P2RX5 BLK
TIGIT TNFRSF13C MFNG GPSM3 PTPRCAP GMFG SIPA1 SLAMF6 NCR3 CD79A CNR2 HLA-DPB1 RAC2 IGFLR1 VAV1 PAX5 ZC3H12D SNX20 LPXN MS4A1 BORCS8-MEF2B WAS HCLS1 GCSAM LAPTM5
SASH3 TLR9 RHOG LY86 ARHGAP9 NCF4 PCED1B KLHL6 PDCD1 ZNF831 ARHGAP25 BATF S1PR4 GRAP JAK3 IL16 FCRL3 CD37 CD79B SIRPG IKZF3 SP140 HLA-DOB RHOH VPREB3
TIPE2 CD53 ABI3 CORO1A MEF2B CARMIL2 CD48 BTK AIF1 LTB CD83 LTA TBC1D10C MAP4K1 CD27 ICAM3 TLR10 HVCN1 PSTPIP1 GZMM FERMT3 POU2AF1 CYTIP CD6 PTPN6
